# embryonic cell physiology variant

Organism: Caenorhabditis elegans
Source: WormEnrichr library Phenotype AutoRIF Predicted zscore
Set type: genes predicted for the term from their co-expression with genes already linked to it

Genes (200):
cyn-11, hmg-11, smo-1, ska-1, wac-1.2, skr-21, cks-1, snr-1, die-1, C03D6.9, Y69A2AR.28, sftb-6, F54D5.5, ZK1053.4, rnp-3, snr-5, hmg-1.1, mdf-2, rnp-2, mcm-7, ced-4, asd-1, rnp-4, C06E2.5, lnp-1,
swsn-6, tsp-21, mdt-18, attf-2, W09G3.8, E02D9.1, lgg-1, T28A11.22, ttb-1, cTel55X.1, hil-3, cyb-1, sys-1, bath-9, C01G6.3, C39B5.2, snu-13, F13C5.2, sms-2, F31E8.4, aly-3, pola-1, mrg-1, hcp-6, Y73B6BL.12,
T07A9.15, top-1, rpa-2, T24B8.3, rsp-2, hlh-2, T23F2.5, bet-2, T23F11.4, hsb-1, F22B5.10, snr-4, bcl-7, crn-1, C16C10.4, snrp-3, swsn-4, hst-6, T05H10.4, inx-3, pig-1, rsp-4, cdk-4, elof-1, snr-6,
rpb-10, dnj-23, atz-1, lin-37, pabp-2, pbrm-1, tba-1, tost-1, memb-1, copz-1, baf-1, rpb-6, T07F10.3, bra-2, mig-14, fbxc-51, swsn-7, bir-1, bud-31, C40A11.4, Y82E9BR.17, cec-4, rpb-7, fndc-1, kbp-2,
EEED8.15, B0285.3, inx-2, ubc-16, hmg-1.2, AH9.3, rpb-12, snr-3, cdl-1, glb-26, R11G1.7, his-72, ceh-86, ung-1, his-24, cdt-1, dpy-30, sex-1, chdp-1, ZK484.3, K04G7.1, C06E1.1, erh-2, cfim-1, F48F7.6,
hrpa-1, F33H2.3, C07D10.5, K05C4.7, brc-1, cec-8, dscc-1, C36B1.14, ZK930.6, F25H2.4, C05D9.7, C08F1.10, T05H4.11, apc-11, unc-37, mag-1, bra-1, hel-1, cyk-4, lin-54, flwr-1, F49C12.11, C35E7.5, lsy-22, ubc-3,
set-1, arf-1, F33E2.5, sorf-1, htz-1, ostf-4, C02B10.4, ssna-1, F27C1.4, pcn-1, tipn-1, Y48A6B.3, F52D10.2, cht-1, T23C6.4, C08B11.9, lmp-1, dhhc-1, pen-2, sam-4, rsp-6, Y4C6B.1, D2089.8, C41D11.9, D1046.18,
C40A11.2, hil-2, mis-12, lin-53, cec-5, snfc-5, zen-4, kin-10, K12H6.6, ztf-29, elb-1, F36D3.1, dpff-1, gfl-1, rpl-41.1, taf-10, lsm-1, lido-9, swan-1, cic-1, arrd-1, cpf-2, ash-2, rfc-3, nova-1
